Organism: Homo sapiens
Source: miEAA, GO Annotations mature

microRNAs (2):
- hsa-miR-199b-3p
- hsa-miR-199a-3p

microRNA set: re-entry into mitotic cell cycle (GO:0000320)
